microRNA set: NONHSAG042613
Species: Homo sapiens
Database: miEAA, NPInter precursor

microRNAs (3):
- hsa-mir-6766
- hsa-mir-107
- hsa-mir-181c
